Organism: Homo sapiens
Source: Harmonizome dataset PFOCR Pathway Figure Associations 2024
Set type: pathway
Association: protein-pathway associations extracted from figures in published literature
Measurement: association by literature curation

Genes (7):
DDB1, NAE1, USP14, USP5, USP7, USP8, USP9X

Gene set: PMC3219211__F1
Small-molecule inhibitors in the ubiquitin-proteasome system (UPS) (Pathway Figure Optical Character Recognition, )
Study: PMC3219211
Link: https://pfocr.wikipathways.org/figures/PMC3219211__F1.html
